Organism: Homo sapiens
Source: miEAA, miRWalk Organs mature

microRNAs (30):
- hsa-miR-184
- hsa-miR-21-5p
- hsa-miR-221-3p
- hsa-miR-222-3p
- hsa-miR-146a-5p
- hsa-miR-125a-5p
- hsa-miR-148a-3p
- hsa-miR-126-3p
- hsa-miR-520h
- hsa-let-7i-5p
- hsa-miR-19b-3p
- hsa-let-7f-5p
- hsa-miR-143-3p
- hsa-miR-106a-5p
- hsa-miR-31-3p
- hsa-miR-181c-5p
- hsa-miR-93-5p
- hsa-miR-214-3p
- hsa-let-7g-5p
- hsa-miR-92a-3p
- hsa-miR-130b-3p
- hsa-miR-20a-5p
- hsa-miR-29a-3p
- hsa-miR-20b-5p
- hsa-miR-26a-5p
- hsa-miR-98-5p
- hsa-miR-30b-5p
- hsa-miR-31-5p
- hsa-miR-155-5p
- hsa-let-7d-5p

microRNA set: T-Lymphocytes
